Kinase: MAPK14 (mitogen-activated protein kinase 14)
Species: Homo sapiens
Database: KEA3, mentha library
Content: binding partners from mentha

Interacting proteins (205):
ACTA1, ADRB2, ADSS2, AKT1, AMMECR1L, ARHGAP9, ARL13B, ARRB1, ATF2, ATF6, ATG9A, ATM, BCAR1, BCL2L1, BICD1, BMI1, BTRC, CAMKK2, CBL, CCDC14, CCDC8, CCDC97, CD4, CDC25A, CDC25B,
CDC25C, CDK13, CDT1, CENPC, CEP164, CIZ1, CNBP, COPS5, CREB1, CSNK1G2, CSNK2A1, CSNK2B, CUL7, DCAF1, DCUN1D5, DDIT3, DUSP1, DUSP10, DUSP16, DUSP2, DUSP4, DUSP6, DUSP7, DUSP9, DYRK1B,
EEF1A1, EEF2, EGFR, EIF4EBP1, EP300, EPB42, EPHB2, EPS15, ERF, ETS1, ETV1, F2R, FBXW8, FKBP8, FLNA, FLYWCH2, FOXK1, GATA3, GDF15, GFER, GMFB, GORASP2, GPR156, GSTP1, GTSF1,
HDAC1, HDAC3, HDGF, HIVEP1, HOXA10, HOXA5, HOXB6, HOXB9, HOXC10, HOXC9, HSPD1, HTRA2, IKBKB, INTS6L, IQGAP1, IRAK1, JUN, KAT2B, KIF22, KMT2C, KRT8, LIMK1, LRRC1, MAP2K3, MAP2K4,
MAP2K6, MAP2K7, MAP3K10, MAPK1, MAPK11, MAPK14, MAPK3, MAPK8, MAPKAPK2, MAPKAPK3, MAPKAPK5, MARCKSL1, MAX, MAZ, MBP, MEF2A, MEF2C, MEF2D, MIDEAS, MKNK1, MKNK2, MOB3B, MUC12, MYEF2, MYF6,
MYLK3, MYO19, NCOA3, NEB, NFATC4, NFKBIA, NKTR, NME1, NUP153, OBSL1, PAK1, PAK2, PAK3, PAK6, PDX1, PHC2, PI4K2B, PKN1, PLCB2, PLEKHA7, PLG, PPIL2, PPM1A, PPP4R3A, PTPN5,
PTPN7, PTPRR, RALB, RB1, RECQL4, RELA, RHBDF1, RICTOR, RNF138, ROBO1, RPL22, RPL41, RPS6KA3, RPS6KA4, RPS6KA5, RRP1B, S100A9, SH2D1A, SLC12A2, SLX4IP, SMAD7, SMARCD3, SNAPIN, SP1, SPAG9,
SPTBN1, SQSTM1, SRPK1, SRSF5, STAB2, STK39, SUPT20H, TAB1, TAB2, TAFA3, TCEAL1, TCF20, TFCP2, TGFBR1, TLE5, TMEM63B, TOLLIP, TP53, TPX2, TRMT1L, TSC1, TYMS, UGT2B10, USP11, USP47,
YWHAE, YY1AP1, ZFP36L1, ZNF142, ZNHIT1
